ACSS2 (Homo sapiens): relations recorded in curated interaction databases

ACSS2 interacts with BRD4 (BioGRID) [PMID 32416067]; CAD (BioGRID) [PMID 26344197]; CTR9 (IntAct/BioGRID) [PMID 26496610]; MAPKAPK3 (BioGRID) [PMID 35831314]; MAT2A (BioGRID) [PMID 26344197]; MAX (BIND) [PMID 12808131]; MYC (BIND) [PMID 12808131]; PRKN (BioGRID) [PMID 35509820]; PRPS1 (BioGRID) [PMID 35831314]; PRPS2 (BioGRID) [PMID 33961781]; RIGI (BioGRID) [PMID 32513696]; TRIM67 (BioGRID) [PMID 36215168]; UPF1 (BIND/IntAct/BioGRID/HPRD) [PMID 15231747]; WARS1 (BioGRID) [PMID 26344197]; ZRANB1 (BioGRID) [PMID 35944360].